superficial stratum of PHyB-V
Mus musculus (genes given as human orthologs), Harmonizome dataset Allen Brain Atlas Adult Mouse Brain Tissue Gene Expression Profiles

Set type: tissue
Association: gene-tissue associations by differential expression of gene across tissues
Measurement: gene expression by in situ hybridization

High expression (1265):
TBC1D32 CCDC93 CWC27 DERA PDCD11 SP1 DSN1 SHISA4 IQCE RNASE2 SHD RNASE10 SPATA6 TBX2 ANKRD49 REC114 DUSP19 ARFIP1 DCXR SLC61A1 SH3TC2 CHSY1 MUC13 OXCT1 CYB5D2
CD8B G3BP2 ARHGAP22 FBLN1 NHERF4 GCGR F13B LAIR1 KIF2C P2RX3 BFAR PCDHB5 TNFRSF17 SMC2 SLC16A10 LMO1 VWA1 RAP1GAP2 PAFAH2 LUC7L DUSP29 UNC119 PAN3 NATD1 CWC25
ZC3H8 KRT24 RPA3 SLC3A1 BCS1L BHLHA15 GUF1 PLEKHA3 TCAP CCT7 SORCS3 RANBP17 ATXN10 RNASE4 RHEBL1 LOXL3 DHRS7C SPON2 FCRL5 NUDT1 UQCRC2 GARRE1 CLCF1 NEK2 CORO1A
ZBTB11 BAIAP2L1 TLR8 ALDH1L2 MRPS18C HDC BTN1A1 RBMX2 EAF2 WBP4 GFI1 FBXL4 TAGLN3 GGT1 BPIFA2 EPPIN-WFDC6 XIRP2 IFRD2 ENOX2 ZNF672 MRM2 HSD3B2 ITGB6 CMTM7 GABRP
PKP1 SKIC3 CARD11 MOB1A CASQ1 DNAJC16 SFTPD SNAPC5 CWC15 ITPRIPL1 FOSL2 AAMP GET3 L3MBTL1 CYP8B1 ETFDH CDK20 RBP4 TMUB1 IL17RD USE1 SYK INTS9 PABPC4 TGFBR1
KIF17 ERCC4 NFATC2 ART4 DEPP1 IZUMO3 BSPRY CDKL4 TMEM100 ING4 SLC28A2 CLDN6 HLA-DQA1 PIK3C2A AREG TOR1B SNX20 BTF3L4 ADRB2 CEP41 PDIA2 FABP5 ICAM4 RHOD DNAAF11
JARID2 CCS IL10RA HDDC3 AHSG JADE1 FAT1 SLAMF9 SOX17 TLX1 TRIM47 NADSYN1 SLC39A2 PHLDA2 C1orf174 TAP1 SYT15 KIN TMEM168 HOXC8 SLC24A1 CD247 TNFRSF18 LCMT1 ZNF205
WDR46 ARSK BPIFB6 ABCC12 RAB8A GSX2 RPAP2 MEGF6 SLC38A7 SPTY2D1 INSL5 DMRT2 GPR160 SCP2 SLC15A1 HOXB13 LRWD1 SMAD2 ZNF627 POLR2C RNF133 CALML5 ITM2A GSTA3 USP1
NEK5 CCL19 LAMB2 UBE2F PYGL CFAP68 RNF213 MSX2 MARCHF1 LAP3 ALPI AZGP1 TRIM68 NME3 UGT1A4 STC1 LRRC42 HGFAC YIPF4 RNF24 PABPC4L PTDSS2 RBM17 MCCC2 RNFT1
TSPAN7 BCKDK ABHD5 DNAJB8 ZBTB24 SFSWAP CRIP1 RAF1 SNRPB2 RBM44 MYL6B SKAP1 PAPSS1 EXOC6 C10orf90 MAGT1 DNAJC24 LMBR1L EIF5A CCDC122 CLIC6 TNK1 FZD6 CDCP1 COMMD2
FAM89B IDO2 ALDH1L1 ELF2 RCBTB2 REEP6 PGAP6 RAX MACROD1 B3GNT3 AMACR PCBD1 HAUS8 SFT2D2 DDX20 DDX39B METTL6 AAR2 HINT3 NFYC SLC9A6 PELI2 NAT1 SPTLC1 MRPS23
TMEM120A ABCG2 MARVELD2 AMHR2 NFIL3 ZMAT5 C19orf47 CD320 NFX1 DCPH1 EMILIN1 CCL22 DCLRE1B MORN5 SH3YL1 HORMAD1 MYLK CBX4 DIABLO GJD3 GCLC GAST CDT1 IL17RB KRT14
TMEM219 CNPY3 GRN PLA2G2C EYA4 CBX5 KCTD19 BFSP2 TTLL3 GBA1 MTHFD2 MRGPRX3 CTPS2 GBP6 SREK1 DCBLD1 KRT34 HYCC2 HEPACAM2 CYP2E1 LSM1 FAABTP C19orf81 RWDD2B TINAGL1
CPLX4 AK1 IGF2 CRABP2 MAGEA10 THBD PNPLA2 NICN1 PLA2G2D RHPN1 LMAN2L SESN2 TMEM253 CLDN10 SLC6A6 CD74 PIGZ CDKAL1 AFF4 CD5L SETD1A POLR2H CD300E COMMD5 TAPBPL
ANO1 COMMD8 RASSF9 SSTR1 COX17 NUP42 DPEP1 P2RY10 LENG1 D2HGDH EGFL7 IAPP NTMT1 PCSK1N ARF6 ZSWIM1 ACE2 POLE2 GBP4 EMCN FNDC3A ZMYND19 IFNAR1 OR10S1 ASPN
SLC15A2 CNOT10 SLC25A38 PRMT6 GTF2A2 RAB7B GPN3 ACCS ATG7 AUNIP SDS FGF9 TAP2 MCMDC2 CPVL CFDP1 ARHGAP45 GFRA3 TRPT1 OCRL RUBCNL PLA2G15 PHOSPHO2 CD200R1 CHRNA10
YWHAB SCARA5 MSRB2 MEF2B TATDN1 ANXA13 SPATA16 RAB2B TGFB1I1 DET1 FANK1 DMAC1 TSHR EXO5 ARG1 HLA-A ZNF446 IL21 CRP ARRDC1 TGFB1 RALGDS HUS1B PCDHGA6 MARCKSL1
RFK BTC SSC5D SHQ1 SLC30A2 MED9 MZT2A TMEM53 EML6 EEA1 PLCZ1 GNAI2 PEX2 CYP39A1 RAB5A AKAP3 FLRT1 MMP1 SDSL ALOX5AP OAS1 NUCB2 UCKL1 ZCCHC9 ADH7
LTB4R GRHPR OR52L1 NFU1 CD209 ARMH1 RASIP1 RNF40 CLN3 POU2AF2 CABYR YTHDF3 MB OR10A2 SLC25A32 TWSG1 CCDC181 PNKP ORC1 VAMP8 PRKAB1 POLE3 JUND EIF3M LGALS2
STK11IP TASP1 MIEF2 CDCA3 AAAS CMTM8 CHDH CPN1 PPEF1 LIPK KDF1 EPB41L5 ANO9 DNASE1L3 UNG TUFT1 RPS6KA4 AEBP2 APOC4 TFB1M MPG RFX6 SLC51A DCAF10 SLC7A6
AQP7 MAGED1 PPM1D KIF18A SLC47A1 CSPG4 APPBP2 CD1D MED7 DES ZNF618 LSM10 CDC73 RHOG SMIM8 KRCC1 EVC2 HYCC1 SLC7A5 PCCA OR10V1 TMEM242 PLA1A RESP18 HNRNPL
MAOA PHF23 ATF3 SCX NPHP1 C3AR1 VTN MTSS2 ANGEL2 NUBPL ITIH5 CBLIF CCNK UPP2 C2orf81 STIM1 MEPCE TNRC6A ISL2 TSC2 POF1B TMPRSS3 CATSPERG SLC6A18 LOC81691
KRABD3 CD5 TMEM125 HSD17B2 SH2D3C EIF4G2 TPGS1 ABHD4 NCK1 SERPINA1 NHP2 CD96 EPX CFTR ZC3H11D SYT17 ADCY6 MCM4 PAH MAP3K11 ATP6V1B1 ADAT2 HMGCL RNF170 RASSF6
CFAP107 MMP14 QPCT ICOS RBBP6 MAGEA11 CD226 GPC6 RGS3 PTGES3 MPV17L2 PCDHGA3 PIK3AP1 NHERF1 TMEM101 SASS6 ABCB7 SLC16A5 MALT1 NANP RALGPS2 CCDC73 FAM114A2 GINS4 COG2
STAB1 CCDC106 NCAM1 EDN3 PAX9 TCTA C1QL4 PLPP2 GPR62 MACC1 CCN4 RAD51AP1 C1QTNF3 RPS26 ALKBH5 MVP SLC26A6 TMCC3 PITX2 ANKRD11 MTF1 ACOT9 TUBB2A DMTF1 RETSAT
TBX6 SEC31A FGF3 B3GALT4 DPF2 MTARC1 ABT1 FOXM1 LIAS TASL ESCO2 RPL5 NBR1 CMTR1 GPX7 ADAMTSL5 BIK TES PPAT VKORC1 LRIG3 GPR143 SYCN UHRF1 CP
PPP4R3B TREML1 MRPL24 ZHX1 ALOX12B DEPTOR ASCL1 KCTD11 TGIF2 EXOSC2 METTL21A TBX19 INO80 NGFR PLA2G4A SIRT3 KMT5C TRIM39 PRSS23 CYP1B1 NCSTN RSU1 PLBD1 P2RX1 SLC25A24
MMP13 CUL4A RFC1 MAPK6 GNGT2 SLC4A1 ERCC6L LSM2 PLA2G10 CNTD1 HNF1A CEP192 CRTAP TRRAP HOXB6 FAM76A MTTP DDIT4L CFAP206 SPIDR AP2S1 SPEF1 SMS PDZK1IP1 ANKRD42
TEX38 ENO4 GTF2F2 SLC23A1 FBXO9 ICAM2 PLEKHF1 ARHGAP21 SBNO2 H3C15 DRC4 WASHC3 DCDC2 TRMT2A RPUSD1 LRG1 SERPING1 PDZK1 DCAF17 PHF14 GPX6 C2 PLSCR3 MMP9 POU2AF1
APOC2 EEF2KMT SEC14L2 POLR1G CCN2 MEP1A LCN8 SERP1 NHLH2 HECA GPC4 LOC100129361 GALK1 PPP4C SERPINF2 CA5A KDM8 CREB3L1 FRG1 MS4A6A TMEM38B CXCL13 ZNF14 BET1 OSR1
IGF2BP3 GMDS CYTH4 ENG ASGR1 MFAP4 ADAM17 FZR1 FBXO43 CLEC10A NPHS2 FERMT3 RFC3 HMGXB3 TGM5 CCNB1 PFDN2 ZPR1 IL10 P4HA2 PRMT2IP BPIFA1 CXCL10 FKBP6 APOOL
MAPKAP1 WDR6 DHX57 CLPB TNFSF14 ZBTB44 CSNK1E CCNB3 THOC2 SIGLEC10 LYRM2 RNF139 ACP2 RAB39A C11orf24 CASP7 CLDN12 BSX HEATR6 RGMB HTR3B IL18BP ISL1 NGRN RPL18A
KLHDC9 HACL1 ME2 TMC6 FBP1 MIB2 RBBP8 CDC42EP1 CISD2 SLC18A1 MATR3 ZNF250 NKAIN1 TRMT11 KATNIP MRPS18B PLIN4 SLC7A11 SRSF10 CDC14A FPGS PDGFRB PACRGL SET PLSCR1
BID OR11A1 FCGR2A AKR1B10 NKG7 SLC30A10 ATG10 KATNBL1 PXN CDH3 THNSL2 RIPPLY3 ACOX2 KRT25 DUOXA1 MGARP FANCI LMX1B PSMD4 TENT5A CRY1 NPL LANCL1 SLC22A6 DRAM1
SYNJ1 PMS1 NPDC1 IL13RA2 A1BG NT5DC1 TGS1 SNU13 GFY SLC22A2 FGG TMEM106A MRPL12 C3 GTF3C5 NVL KIAA0930 MATCAP2 PRSS58 SUPT5H BIRC5 TAGLN2 POU3F2 SFTPA1 UBE2I
RIOK1 POLD3 CYP51A1 GTSF1 COL1A2 CCRL2 ZBTB48 UFSP1 HPDL PRND CHD4 TARS1 ANKRD61 RBM4 LOC152586 P3H4 ZDHHC6 CPNE2 PAX3 COX10 H2AC15 MOGAT2 ZNF518B TLR6 PPIH
VN1R4 TIMD4 NMUR1 SEMA4D RIOK2 BEX4 POLD1 HRAS ATP12A PRR12 SERPINA6 CBR1 ZDHHC4 SPATS2 LOC101929469 LDLRAP1 DDO GLYR1 RASGRF1 SERPINB13 BOK STMN3 N4BP2L2 G3BP1 TMEM234
CLDN18 SLC26A8 WWC2 CDC42EP2 SLC6A20 C19orf25 TATDN2 OTX1 UGT3A1 PRPH OBP2B PAFAH1B2 STAG1 PARD6G GTF2H1 MGP CXCL12 NR1H3 LEFTY1 BRIX1 DDRGK1 ELOVL3 CDX1 RFC4 MAGEB18
PROP1 HERC2 VWA5A COL9A1 MAGED2 PSMD10 HHAT SEMA4A PIK3IP1 MMP11 ADAT1 TRMT10C NOD1 MIOS NAPRT ANKMY2 OMA1 ZNF263 SULT1C2 BCL2L14 NXNL1 NAA35 SIM2 CLEC4D EFEMP1
ABCD4 TICRR LMO2 RNF151 ADCY9 AKAP10 CASP8 AIF1L PIGY NAA15 GPM6A SPTLC3 TNPO1 TRIB1 OLFML3 ELOF1 PGLYRP1 TCF23 PPP1R14D GPX8 COL6A2 ADH1C GFI1B BTLA C16orf78
ISYNA1 DR1 ADCYAP1 TM9SF1 ALG8 HEYL SCP2D1 RPS23 MEGF8 ARL6 DDX39A CACNA1D SSH2 ZFYVE21 ZNF362 APLF DDX5 TCF21 TTK MTMR9 PTPN23 TXNRD3 RBL1 ADAD1 ITK
PNMT ZC2HC1C F3 COPG1 TTC3 PDE6A SVBP DBP TRIB3 ANAPC13 C3orf38 AXIN1 HCRT GAREM2 FNBP4 TIFA HVCN1 TMEM59L CNOT9 CDCA5 NMRK1 FADS2 EMP3 OR1J1 TBXAS1
THEM5 C1S ZNF778 JPT1 RETREG1 BTBD16 VCL PELI1 CIITA ILKAP BFSP1 LOX CD38 GOLT1B NXPH3 ADISSP MGAT1 TSLIG3C SYTL1 ADAMTS1 ZSWIM3 ESPL1 SERPINA10 EZH1 GNMT
WIPI1 SPAG11B TADA2A DENND10 PLAT HCK TAS2R42 ZNF182 GPR3 SENP1 VPS53 CYP1A2 DCLRE1C ZNF469 BEND5 FCF1 VANGL2 OOSP2 HMG20B TSPAN10 GPR85 SMYD4 LMCD1 LRRC52 SLC2A5
LRRC8E IQCJ CBX2 ECE1 CYREN MSH4 HRH3 MRPS21 FGF20 GPT B4GALT3 LATS1 TMEM179B ST3GAL1 CALML4 FGD6 TMEM116 CAVIN1 VSTM4 TLR7 WIF1 NAB2 BRWD3 EGLN2 ATG4A
MYG1 FYB1 CERS6 GLE1 PUF60 NANS POLD2 PLIN2 MAPK9 NUSAP1 COL6A6 LEPR TMEM40 CDH23 N4BP1 HAUS4 ARL10 KDM6B KREMEN1 TBCCD1 EBP SAXO1 MYO1C FAM53A PALLD
CNTF ABCA1 EXOSC7 ZNF710 FAM135A PPP2R5D RAB5C SLC5A2 EYA1 FAM47A SLC35F5 SNCAIP UBE2T MLC1 ALDH18A1 STAT5B DEPDC1 CHAF1A RPS13 EHD2 IGF2BP2 ZDHHC20 SQOR DHCR7 NDUFB4
MFAP5 MATN4 TSPAN12 GPR107 MRC1 TMEM140 MRPL1 GIN1 SCPEP1 RBPMS PLPP5 RALBP1 MANSC4 DMRT3 PRSS16 FEZF1 TAF13 TMC3 IFITM3 C19orf53 CPE S100A8 PLD2 SOFU1 RTL1
TXN2 SCARB2 DUSP26 POLR3E CHPT1 TAFA3 RUSC1 MMS19 CHMP6 MEX3A FKBP11 PRKCZ HSPB8 GPR39 CHD1 RNF180 SQSTM1 WEE2 NFXL1 EPYC CAVIN2 HSF2 TMEM179 FBXO8 ABHD14B
MAPT GRAMD1A GYS1 ITGA10 PDGFD CCDC171 MMP21 ADRA2A NCF4 BRINP3 PMCH FTSJ1 SLC19A3 DDI2 TM9SF2 SLC44A4 GPRASP3 MPO BBOX1 AVPR2 FBXL7 BDNF NOBOX OR6B1 TBC1D23
BPGM ITGBL1 SAMHD1 HBS1L ISG20 HMGCS2 LGI4 RHBDD2 STKLD1 HORMAD2 CTSB TRIM54 OR6K2 MTFP1 ATAD5

Low expression (349):
KATNA1, ZKSCAN1, CDC16, MOB3A, ANKRD34A, MAP2K2, FAM91A1, SIN3A, TEX22, TARM1, ZCCHC17, INTS11, HOXA7, TM4SF20, MS4A13, RWDD3, ZDHHC21, EGR4, OTOG, PRPSAP1, OGFOD2, ZC2HC1A, ANKEF1, B3GALT1, CCNJ,
GATAD1, IL17RE, NLRP10, ANKRD34C, EXOC4, RNF4, LAPTM4B, KLHL14, TAB1, TADA1, ZNF280B, CHST10, NDST2, ZSWIM7, PKD1L2, ZNF697, TBC1D9, CCDC27, SMTNL2, RAB10, DYDC2, KSR1, GCC1, KLF12, MYO5C,
NTAQ1, PIK3CB, LMNB2, C4orf36, DUS4L, RAD18, OR14J1, NT5M, MICB, ELAVL1, GRIK4, NCBP2, MITF, SLC9A4, TMEM215, EGR2, PITPNM3, RFXANK, CRISP1, COL5A3, TAF11, ISX, GREB1L, BIN3, BRSK2,
RSPO3, ADGRB1, DARS1, DNAJA1, CD72, RNF217, RNFT2, ETFB, MRPL10, IGF2R, RBFOX2, PPP1CA, BLTP3B, SEMA3G, EIF1B, TMEM220, TMEM61, CKLF, CCT3, ZNF622, IKBKG, HNRNPF, TUBGCP4, RC3H1, FOXN2,
MVB12B, HPGDS, PLAC8L1, MCTP1, SHE, DUSP4, MTRF1L, PCLAF, RHOBTB2, VIPR2, DRC7, COG7, PSMB6, SLC5A1, LRRC59, LONP1, TEDC2, SEL1L3, LY6G5C, ZFC3H1, ABTB2, GSC, OPCML, COG3, EDN1,
CDC42BPB, ZBTB16, PYGO1, EEF1AKMT2, RPS2, OR51I2, NOXRED1, ADGRG4, PKDREJ, ZNF180, TSPAN5, NFAM1, PLPBP, MAFB, SAE1, KRT82, RHOT1, CTTN, RAD50, GFOD1, NPVF, DCPS, LOC100129924, GIGYF1, MTHFS,
PIK3C3, PPP1R3D, ZNF652, CLYBL, PGRMC2, DIDO1, DESI2, MTPAP, FBXO42, MARS2, ZFP3, TP53INP2, PGS1, KIF21B, MGAT5B, SLITRK6, TMEM127, ATP6V0A1, GMNC, KRT6B, RALGAPB, NUDT7, SLITRK4, GBA2, ZUP1,
PADI3, SRM, ZDHHC3, IFT46, UBE2C, SLCO6A1, RASA2, MAMSTR, COMMD7, ABCC4, GAS2L3, CSTF1, GON4L, PSMC2, THUMPD2, MFSD12, DYNC2I1, CCNG2, PPP2R2A, TRIP11, PCNX2, BOD1L1, TLCD3A, SUPT16H, CREB1,
ADAMTS10, SNPH, PUS7L, HSD17B7, LRRC71, PRKDC, GLCCI1, ZNF667, RAD23A, DYNC1LI2, WTAP, DCDC1, RRN3, STK11, FCAMR, ZNF277, DNAAF6, WDR12, WDR33, TESK1, PSMA5, HES1, E2F8, TEX36, PCGF3,
L3MBTL3, PRKX, WIZ, E2F2, CSPP1, COA4, ZNF341, PIGK, TSLIG3B, RABEP1, WNK2, SUPT4H1, LEMD3, DSTYK, SACK1H, PNLIPRP1, CTNNA2, MIX23, STK35, CKAP2, TRIM23, ARHGAP32, DCAF8, KIAA0232, RTP1,
CACTIN, UBR1, DLG5, SMCO2, ACAP3, MCHR1, GRB14, CDC26, KHSRP, KCNK9, FMO4, CHM, C18orf32, HIF1AN, SLC35E3, HPS4, XAF1, OR11L1, EPG5, PDHX, STEAP2, POLR2G, FIBCD1, RRM2B, TRIM8,
PSMD12, LIN52, SUCLA2, ZFP41, SERAC1, OSTN, SPPL2C, PAK1IP1, CYB5R2, CBX6, KIAA0319, CD34, PABPC5, HCCS, CPT1A, COXFA4L2, RNF7, FNDC10, SPRY2, ATG12, SNAP23, TPRG1, SSMEM1, MTFR1L, COL27A1,
CORO2B, DAGLA, DECR2, ATP5MF-PTCD1, ALLC, ADNP, SLU7, ZNF827, ATPSCKMT, KRT12, KRT35, ATP5MG, HACD1, SAFB, COX6A1, BAP1, AGTPBP1, USP36, RB1, RBM7, COL4A6, MGAT5, CCDC159, TBK1, RACK1,
KCTD14, CCT5, XRRA1, TMCC2, SLCO2A1, ACBD5, MRPL40, IDE, DNAH11, BNIP5, RAD52, WSCD2, JADE2, GALNT14, DENND6A, MORC4, ZNF729, ZNF438, TNNT1, IL1RAPL2, F11, IFT54, CLINT1, RBM3
